intralumenal vesicle formation
Macaca mulatta, Gene Ontology annotations

The invagination of the endosome membrane and resulting formation of a vesicle within the lumen of the endosome.

Identifier: GO:0070676
Synonyms: endosome membrane budding
Parent terms: is a vesicle budding from membrane; is a endosome organization
Aspect: biological process
Evidence codes: IEA electronic annotation

Genes annotated directly (1):
- SNX3 (sorting nexin 3): involved in, IEA
